Organism: Homo sapiens
Source: ChEA3 tissue library, prostate
Content: genes co-expressed with the factor in samples of this tissue

Co-expressed genes (300):
ZNF691, TMEM39B, MUTYH, ATXN7L2, ZFP69, CCDC17, CZIB, RNF220, FHL3, KCNA3, LCK, PPM1J, GFI1, RPS15AP10, ZBTB17, ANKRD13C-DT, CPLANE2, TFAP2E, TSSK3, SMIM1, ZNF683, PLA2G5, RP5-1052I5.2, LSM10, ARMH1,
FAAHP1, SPAG17, TMIGD3, RP4-635E18.9, ANO7L1, SVBP, OSCP1, PEX14, FAM229A, EXTL1, ST3GAL3, DYNLT4, MTFR1L, MIIP, CD101, ZMYND12, RP11-58A11.2, PANK4, SPATA1, GPATCH3, RP11-767N6.2, CIROZ, KIF17, TOE1, ADORA3,
TNNI3K, KCNA2, BMP8A, BEND5, TMEM222, TLCD4-RWDD3, RP4-740C4.5, GPX7, WRAP73, COL24A1, TNFRSF8, RBP7, RHCE, AMIGO1, CD2, PLPPR4, ELOCP19, SLC1A7, TAL1, XKR8, RSPO1, TEKT2, FAM167B, C1orf162, DIRAS3,
GPR61, ST6GALNAC3, PTPN22, CAPZB, RP11-490K7.4, DRAM2, KTI12, ANKRD65, TRIM45, C1orf159, ZSWIM5, CCDC24, CALML6, ZBTB48, IL23R, NPPA, BEST4, FNDC5, CCDC163, SYT6, CD58, PARS2, CFAP276, FTH1P1, ZSCAN20,
C1QTNF12, KCNAB2, LDLRAP1, FOXO6, UBXN10, AKR7A3, EFCAB7, WNT4, DCDC2B, GIPC2, CAMTA1, ZFP69B, TRIM62, SLC66A1, MMEL1, AMPD2, PEF1, ADPRS, KDF1, ERICH3, HCRTR1, RAB42, MDS2, AKR7L, OXCT2,
CYB561D1, VTCN1, PLA2G2D, RP11-486B10.4, NECAP2, HECTD3, MTMR9LP, RP11-345P4.6, TEX38, TAS1R3, C1orf174, CASP9, SLC45A1, TP73, ZNF593, TRNAU1AP, EVA1B, FAM110D, DMBX1, SYPL2, DENND2D, S1PR1, PERM1, SHISAL2A, PPIEL,
RWDD3, RP5-864K19.6, UBE2J2, CENPS-CORT, GPR3, PPIH, LURAP1, TEX46, CASS4, CYP4Z1, SCNN1D, IL12RB2, SLC30A2, ATG4C, LAPTM5, CORT, TBX15, LLNLF-173C4.2, AUNIP, MAGOH, PYHIN1, AC008759.1, CC2D1B, AGMAT, CFAP57,
ANKRD35, CCDC28B, CHD5, C1orf50, GJA9, MYCL, SLC25A34, TRAPPC3, MECR, DISP3, FBXO6, PRDM16, TAFA3, MUL1, KYAT3, SLC5A9, IQCC, RP11-244H3.4, AP4B1, EXO5, DDX11L9, MASP2, CSMD2, ZNF362, PRKCZ,
ANKRD34A, TRIT1, FPGT-TNNI3K, FOXD2, AK5, HES5, PPT1, BCL2L15, MCOLN2, PITHD1, SSU72, IFNLR1, BDKRB1, DIO1, MKNK1, THAP3, PAFAH2, TMEM35B, HPDL, ATP6V0B, SLC22A15, UBL4B, EPHX4, PLEKHN1, HMGCL,
GSTM5, YIPF1, CNKSR1, AKR7A2, PHC2, CTRC, FCGR1BP, ADGRB2, DNAJC6, NPHP4, GBP5, C1QC, SLC35E2A, KANK4, TAF12, CD52, LAMTOR5, MOB3C, C1orf216, IGSF21, STK40, GSTM4, PIGV, PPCS, GLIS1,
E2F2, MAP3K6, RP11-231P20.2, ERMAP, GABRD, PLEKHM2, TTC22, FUCA1, ZMYM6, PHF13, DCLRE1B, WDTC1, GRIK3, CD160, AC090154.1, DMAP1, PTGES3P1, DHDDS, PODNL1, LDLRAD2, MFAP2, EXOSC10, TMEM50A, RHBDL2, RP11-241F15.10,
CACHD1, FRRS1, C1QA, BMP8B, HENMT1, SYF2, EIF2B3, TRMT13, OR7A5, SPATA21, IAPP, ABCA4, MED18, ERI3, PSRC1, TMEM234, NUDT17, RP11-465B22.3, GJA4, DFFB, MORN1, AMY2B, KAZN, NADK, KCNQ4

Transcription factor: NFYC (nuclear transcription factor Y subunit gamma)
